Set: PMC2784255__F1
Species: Homo sapiens
Database: Harmonizome dataset PFOCR Pathway Figure Associations 2024
Description: Examination of Tetrahydrobiopterin Pathway Genes in Autism (Pathway Figure Optical Character Recognition, )
Study: PMC2784255
Link: https://pfocr.wikipathways.org/figures/PMC2784255__F1.html
Set type: pathway
Association: protein-pathway associations extracted from figures in published literature
Measurement: association by literature curation

Genes (9):
PTS QDPR PCBD1 GCH1 GCHFR PAH CIT TH SPR
